ovarian dysgenesis 10
Rattus norvegicus, Rat Genome Database disease ontology annotations

A 46 XX gonadal dysgenesis characterized by primary amenorrhea and absent puberty that has material basis in homozygous mutation in the ZSWIM7 gene on chromosome 17p12.

Identifier: DOID:0061014
Synonyms: ODG10
Parent terms: is a autosomal recessive disease; is a 46 XX gonadal dysgenesis
Evidence codes: ISO sequence orthology

Genes annotated directly (1):
- Zswim7 (zinc finger, SWIM-type containing 7): ISO from ClinVar; ISO from OMIM
